Organism: Caenorhabditis elegans
Source: WormBase anatomy annotations

Genes expressed here (3):
- pes-1 (Forkhead box protein pes-1): WBPaper00001926
- fkh-2 (Forkhead box protein fkh-2): WBPaper00004461
- pal-1 (Homeobox protein pal-1): WBPaper00004499

Genes expressed here: WBPaper00040986 (14):
- cdc-5L (Cell division cycle 5-like protein)
- elt-6 (Transcription factor elt-6)
- dhhc-10 (Palmitoyltransferase)
- attf-4 (AT hook-containing protein attf-4)
- fkh-4 (Forkhead box protein fkh-4)
- lin-26 (Transcription factor lin-26)
- unc-130 (Forkhead box protein unc-130)
- ceh-21 (Homeobox protein ceh-21)
- egl-5 (Homeobox protein egl-5)
- hlh-26 (Helix-loop-helix protein 26)
- die-1 (C2H2-type domain-containing protein)
- B0310.2 (C2H2-type domain-containing protein;Putative zinc finger protein B0310.2)
- R144.3 (C2H2-type domain-containing protein)
- saeg-2 (Suppressor of activated egl-4 protein 2)

Structure: Daap
embryonic cell
Identifier: WBbt:0006525
Parent terms: is a embryonic cell
